Set: MP_INCREASED_NEURONAL_PRECURSOR_PROLIFERATION
Species: Mus musculus
Database: MSigDB 2026.2.Mm, Mammalian Phenotype Ontology
Description: increase in the ability of a neuroblast population to undergo rapid expansion by cell division
Exact source: MP:0020393

Members (5):
Bloc1s2, Copb2, Gdpd2, Tuba1a, Upf3b
